# GET complex

Organism: Drosophila melanogaster
Source: Gene Ontology annotations
Aspect: cellular component
Evidence codes: IBA biological aspect of ancestor

An endoplasmic reticulum protein-containing complex that is conserved in eukaryotics and that mediates the insertion of tail-anchored proteins into the ER membrane. In yeast, includes Get1p, Get2p and Get3p proteins.

Genes annotated directly (1):
- CG1598 (uncharacterized protein): part of, IBA

Identifier: GO:0043529
Parent terms: is a endoplasmic reticulum protein-containing complex
